Organism: Mus musculus
Source: CellMarker 2.0
Tissue: Epithelium
Condition: normal

Marker genes (1):
- Slc5a2 (solute carrier family 5 (sodium/glucose cotransporter), member 2): review (PMID 31253652)

Cell type: Proximal S1 cell, Epithelium
Papers: Renal-Tubule Epithelial Cell Nomenclature for Single-Cell RNA-Sequencing Studies. Journal of the American Society of Nephrology : JASN 2019 (PMID 31253652)
